SMARCC1 (SWI/SNF related BAF chromatin remodeling complex subunit C1)
Homo sapiens, RegNetwork

Targets (92):
- NUSAP1 (nucleolar and spindle associated protein 1)
- ITGAL (integrin subunit alpha L)
- FANCA (FA complementation group A)
- LRPPRC (leucine rich pentatricopeptide repeat containing)
- SUB1 (SUB1 regulator of transcription)
- SKAP1 (src kinase associated phosphoprotein 1)
- LINC00910 (long independently transcribed non-coding RNA 910)
- CD53 (CD53 molecule)
- CTXN1 (cortexin 1)
- ID1 (inhibitor of DNA binding 1)
- ANKRD30BL (ankyrin repeat domain 30B like)
- RIPOR3 (RIPOR family member 3)
- UBASH3A (ubiquitin associated and SH3 domain containing A)
- ACAP1 (ArfGAP with coiled-coil, ankyrin repeat and PH domains 1)
- SMARCA4 (SWI/SNF related BAF chromatin remodeling complex subunit ATPase 4)
- IRF8 (interferon regulatory factor 8)
- CD4 (CD4 molecule)
- RAB3IL1 (RAB3A interacting protein like 1)
- FYB1 (FYN binding protein 1)
- EBI3 (Epstein-Barr virus induced 3)
- BATF (basic leucine zipper ATF-like transcription factor)
- AHNAK (AHNAK nucleoprotein)
- PTPN7 (protein tyrosine phosphatase non-receptor type 7)
- CCNE1 (cyclin E1)
- ITPR1 (inositol 1,4,5-trisphosphate receptor type 1)
- LAPTM5 (lysosomal protein transmembrane 5)
- ITGA5 (integrin subunit alpha 5)
- ADAMTS16 (ADAM metallopeptidase with thrombospondin type 1 motif 16)
- TNNI3 (troponin I3, cardiac type)
- PCDHB5 (protocadherin beta 5)
- SPI1 (Spi-1 proto-oncogene)
- SLC39A5 (solute carrier family 39 member 5)
- GPR162 (G protein-coupled receptor 162)
- PSME4 (proteasome activator subunit 4)
- TLR10 (toll like receptor 10)
- PRMT1 (protein arginine methyltransferase 1)
- CORO1A (coronin 1A)
- ITGB1BP1 (integrin subunit beta 1 binding protein 1)
- KDM5B (lysine demethylase 5B)
- SLC4A8 (solute carrier family 4 member 8)
- PALS2 (protein associated with LIN7 2, MAGUK p55 family member)
- RPL32 (ribosomal protein L32)
- RELB (RELB proto-oncogene, NF-kB subunit)
- NUCB2 (nucleobindin 2)
- ERBB3 (erb-b2 receptor tyrosine kinase 3)
- RPL12 (ribosomal protein L12)
- ZKSCAN2 (zinc finger with KRAB and SCAN domains 2)
- HVCN1 (hydrogen voltage gated channel 1)
- LMNA (lamin A/C)
- CEBPB (CCAAT enhancer binding protein beta)
- GPR132 (G protein-coupled receptor 132)
- ROCK1P1 (Rho associated coiled-coil containing protein kinase 1 pseudogene 1)
- RPL37 (ribosomal protein L37)
- TLR6 (toll like receptor 6)
- SMIM14 (small integral membrane protein 14)
- MGAT1 (alpha-1,3-mannosyl-glycoprotein 2-beta-N-acetylglucosaminyltransferase)
- LY86 (lymphocyte antigen 86)
- UBAC1 (UBA domain containing 1)
- CTCFL (CCCTC-binding factor like)
- TMEM156 (transmembrane protein 156)
- JUNB (JunB proto-oncogene, AP-1 transcription factor subunit)
- STAR (steroidogenic acute regulatory protein)
- ZC4H2 (zinc finger C4H2-type containing)
- TUBGCP2 (tubulin gamma complex component 2)
- HSH2D (hematopoietic SH2 domain containing)
- PRKACA (protein kinase cAMP-activated catalytic subunit alpha)
- USP20 (ubiquitin specific peptidase 20)
- MYO16 (myosin XVI)
- FNBP1 (formin binding protein 1)
- CLEC17A (C-type lectin domain containing 17A)
- TLR1 (toll like receptor 1)
- HNRNPR (heterogeneous nuclear ribonucleoprotein R)
- TMEM255B (transmembrane protein 255B)
- ARHGAP45 (Rho GTPase activating protein 45)
- C1R (complement C1r)
- SMARCD3 (SWI/SNF related BAF chromatin remodeling complex subunit D3)
- HOXC10 (homeobox C10)
- SORT1 (sortilin 1)
- GTF2I (general transcription factor IIi)
- GAPDH (glyceraldehyde-3-phosphate dehydrogenase)
- SCN8A (sodium voltage-gated channel alpha subunit 8)
- NOTCH3 (notch receptor 3)
- SIN3A (SIN3 transcription regulator family member A)
- KLF1 (KLF transcription factor 1)
- ETFB (electron transfer flavoprotein subunit beta)
- TKFC (triokinase and FMN cyclase)
- GBA1LP (glucosylceramidase beta 1 like, pseudogene)
- NIBAN2 (niban apoptosis regulator 2)
- ZNF280D (zinc finger protein 280D)
- CTSH (cathepsin H)
- NR3C1 (nuclear receptor subfamily 3 group C member 1)
- FADS3 (fatty acid desaturase 3)
